Disease: retinal detachment
Species: Mus musculus
Database: Alliance of Genome Resources disease annotations
Description: Separation of the inner layers of the retina (neural retina) from the pigment epithelium. Retinal detachment occurs more commonly in men than in women, in eyes with degenerative myopia, in aging and in aphakia. It may occur after an uncomplicated cataract extraction, but it is seen more often if vitreous humor has been lost during surgery. (Dorland, 27th ed; Newell, Ophthalmology: Principles and Concepts, 7th ed, p310-12).
Identifier: DOID:5327
Synonyms: Retinal Detachments; Retinal Pigment Epithelial Detachment
Parent terms: is a retinal disease
Evidence codes: IEA electronic annotation; TAS traceable author statement

Associated genes (21):
- Epor (erythropoietin receptor): marker via orthology, IEA based on Epor (Rno)
- Ccl12 (C-C motif chemokine ligand 12): marker via orthology, IEA based on CCL2 (Hsa)
- Cfhr4 (complement factor H-related 4): implicated via orthology, IEA based on CFH (Hsa)
- Ccl2 (C-C motif chemokine ligand 2): marker via orthology, IEA based on CCL2 (Hsa)
- Ntrk1 (neurotrophic tyrosine kinase, receptor, type 1): marker via orthology, IEA based on Ntrk1 (Rno)
- Casp8 (caspase 8): marker via orthology, IEA based on Casp8 (Rno)
- Fgfr1 (fibroblast growth factor receptor 1): marker via orthology, IEA based on Fgfr1 (Rno)
- Epo (erythropoietin): marker via orthology, IEA based on Epo (Rno)
- Cfh (complement component factor h): implicated via orthology, IEA based on CFH (Hsa)
- Col2a1 (collagen, type II, alpha 1): implicated via orthology, IEA based on COL2A1 (Hsa)
- Apoa4 (apolipoprotein A-IV): marker via orthology, IEA based on APOA4 (Hsa)
- Fas (Fas cell surface death receptor): marker via orthology, IEA based on Fas (Rno)
- Aifm1 (apoptosis-inducing factor, mitochondrion-associated 1): marker via orthology, IEA based on Aifm1 (Rno)
- Edn1 (endothelin 1): marker via orthology, IEA based on EDN1 (Hsa)
- Jak2 (Janus kinase 2): implicated via orthology, IEA based on Jak2 (Rno)
- Il6 (interleukin 6): marker via orthology, IEA based on IL6 (Hsa)
- Cryba1 (crystallin, beta A1): implicated via orthology, IEA based on Cryba1 (Rno)
- Bnip3 (BCL2/adenovirus E1B interacting protein 3): marker via orthology, IEA based on Bnip3 (Rno)
- Prkcq (protein kinase C, theta): implicated, TAS (Prkcq<tm1Litt>) PMID:26978024; TAS (Prkcq<rpea1>) PMID:26978024
- Tnf (tumor necrosis factor): implicated via orthology, IEA based on Tnf (Rno)
- Map1lc3a (microtubule-associated protein 1 light chain 3 alpha): marker via orthology, IEA based on Map1lc3a (Rno)
